poly(U) RNA binding
Saccharomyces cerevisiae S288C, Gene Ontology annotations

Binding to a sequence of uracil residues in an RNA molecule.

Identifier: GO:0008266
Synonyms: poly(U) binding
Parent terms: is a poly-pyrimidine tract binding
Aspect: molecular function
Evidence codes: IDA direct assay

Genes annotated directly (4):
- PUB1 (Pub1p): enables, IDA PMID:8413213
- SMX3 (mRNA splicing protein SMX3): enables, IDA PMID:12618433
- RRP5 (Rrp5p): enables, IDA PMID:16428605
- MPP6 (Mpp6p): enables, IDA PMID:18591258
